Organism: Schizosaccharomyces pombe
Source: Gene Ontology annotations
Aspect: molecular function
Evidence codes: ISO sequence orthology

Genes annotated directly (1):
- SPOM_SPAC18B11.03C (N-acetyltransferase): enables, ISO

GO term: alcohol O-acetyltransferase activity
Catalysis of the reaction: acetyl-CoA + an alcohol = CoA + an acetyl ester.
Identifier: GO:0004026
Parent terms: is a O-acetyltransferase activity; is a alcohol O-acyltransferase activity
